heart morphogenesis
Mus musculus, miEAA, miRPathDB GO Biological process mature

microRNAs (17):
mmu-miR-125b-2-3p, mmu-miR-135a-5p, mmu-miR-135b-5p, mmu-miR-148a-3p, mmu-miR-148b-3p, mmu-miR-152-3p, mmu-miR-1960, mmu-miR-201-5p, mmu-miR-23a-3p, mmu-miR-23b-3p, mmu-miR-449b, mmu-miR-449c-5p, mmu-miR-466n-3p, mmu-miR-511-5p, mmu-miR-532-5p, mmu-miR-582-5p, mmu-miR-669m-3p
